Organism: Homo sapiens
Source: Gene Ontology annotations
Aspect: biological process
Evidence codes: IDA direct assay; IEA electronic annotation; ISS sequence or structural similarity

Genes annotated directly (2):
- HLA-A (major histocompatibility complex, class I, A): involved in, IDA PMID:22031944
- CYRIB (CYFIP related Rac1 interactor B): involved in, ISS; IEA

GO term: positive regulation of memory T cell activation
Any process that activates or increases the frequency, rate or extent of memory T cell activation.
Identifier: GO:2000568
Parent terms: is a positive regulation of T cell activation; is a regulation of memory T cell activation
Regulates: positively regulates memory T cell activation
